Organism: Mus musculus
Source: Enrichr library Allen Brain Atlas
Set type: genes expressed above or below the brain average in a brain structure
Resource: http://www.brain-map.org/

Up-regulated or higher (301):
Aamp, Abat, Abca9, Acer3, Ache, Adam21, Adamts13, Adamts18, Adcy10, Adcy7, Adgrg1, Aldoc, Alk, Ankrd2, Ankrd22, Ap4m1, Hap1, Arhgap27, Arl10, Arl6, Armc2, Arvcf, Ascl1, Aspm, Ate1,
Atoh1, Atp13a4, Avp, Baiap3, Bex4, Bicdl2, Bmper, Brd1, C11ORF94, C12ORF10, C14ORF39, C16ORF52, C22ORF23, C4ORF33, C6ORF15, Calb2, Calcr, Cartpt, Ccl24, Cd200, Cd81, Cd99l2, Cdc42ep2, Cdh23, Cdh4,
Cdk18, Cdkn2c, Chrm5, Cib2, Cldnd2, Clu, Cnot10, Cog2, Col22a1, Col25a1, Col2a1, Colec11, Cpa3, Cpsf4, Csrp1, Ctxn2, Cxcr4, Cybb, Daam1, Dapl1, Ddah1, Ddx39b, Ddx55, Dhx30, Dlk1,
Dock6, Dync2h1, Ece2, Ecel1, Eef1b2, Eef1g, Eef2kmt, Eif3m, Entpd1, Epm2aip1, Epo, Erbb4, Erp29, Esr1, Esr2, Esyt3, Fabp4, Fah, Fbxo10, Fbxo17, Fezf1, Fhl1, Fign, Flcn, Fmnl3,
Frmd8, Frmpd2, Fstl5, Fubp1, Fxyd6, Gabrg1, Gabrq, Gad1, Gad2, Gal, Galnt5, Galr1, Gdpd2, Get1, Glipr2, Glp1r, Glra3, Gnai2, Gnb3, Gpc3, Gpld1, Gpr101, Gpr17, Gpr22, Gpr50,
Gpr82, Gps1, Gpx1, Gpx3, Gramd1a, Grb10, Grik1, Grin3a, Grpel2, Ngb, Hcrt, Hdac11, Hmgcll1, Hoxa10, Htra4, Igfals, Il18rap, Il27ra, Il36g, Isl1, Itgad, Itgb6, Itih3, KIAA0930, Klhl25,
Kprp, Krt27, Lancl3, Ldoc1, Limk1, Lin28b, Lmbr1, Lrat, Ly96, Magel2, Magohb, Map3k15, Marchf3, Mesd, Mospd2, Mpv17l2, Mtif2, Mttp, Mybph, Nags, Ndn, Nectin2, Nenf, Nipal4, Nkain2,
Nnat, Npy2r, Nr5a1, Nrsn2, Nubpl, Opalin, Oprm1, Or4k5, Or4m1, Otop3, Otp, Oxt, Pafah1b2, Parp8, Pax6, Pcdh17, Pcdh8, Pdgfra, Peg10, Pex3, Pgrmc1, Pik3ip1, Pkd1l1, Plekhg1, Pmch,
Pnma8b, Pnoc, Podxl2, Poldip3, Pramel13, Prmt2, Prpsap2, Prr12, Prss41, Psme1, Pspn, Rab27b, Ralb, Rassf1, Rcn1, Rd3, Resp18, Rfc5, Rhbdd2, Rnasek, Rnf180, Rpl11, Rpl3l, Rpn2, Rps15,
Rps21, Rxfp3, S100g, Samd5, Scarb2, Scn5a, Selp, Serinc4, SERPINA1, Sh3kbp1, Shc1, Slc1a4, Slc22a15, SLC22A24, Slc32a1, Slc6a11, Slitrk6, Snrnp70, Snx31, Spint2, Svopl, Syce3, Sypl2, Syt4, Syt6,
Tac2, Tacr3, Tbc1d10c, Tecta, Tex22, Tfap2e, Th, Thsd1, Timp2, Tiparp, Tlr9, Tmbim6, Tmeff2, Tmem183a, Tmem86a, Tnfrsf13c, Tnnt1, Top3a, Tpo, Trh, Trhr, Trim55, Trim66, Tro, Trp73,
Trpm1, Tspan2, Txndc5, Ucn3, Usp11, Usp29, Vangl1, Vat1, Vat1l, Vmo1, Vps11, Wdr6, Wfdc5, Wnt16, Wnt3a, Wsb1, Xpc, Xpo1, Zbtb5, Zcchc12, Zdbf2, Zfp641, ZNF483, ZNF519, ZNF726,
Zscan20

Down-regulated or lower (300):
Abca6, Abcd4, Ccr9, Actn4, Adat2, Adcy9, Adgrf2, Aff1, Ak8, AKR1C3, Alg1, Ambn, Anxa11, Aoc3, Apobr, Apol8, Arhgap15, Arrdc2, Asb5, Ascc1, Atp7b, Bace2, Bin3, Blzf1, Brcc3,
Brd7, Brsk2, C11ORF86, C3, C3ORF30, Ca5b, Casq1, CCL13, Ccl19, Cd3g, Cfap251, Cfp, Clec16a, Clec5a, Cln8, Cnksr2, Cnn3, Cog4, Cript, Cstf1, Ctsk, Cxcr2, Dctd, Ddx49, Dennd3,
Dhps, Dnajc3, Dnase1l1, Dnd1, Dpm2, Dpp3, Drc2, Dusp12, Edem2, Ehmt2, Eif1ad, Eif2ak1, Eif3k, Elovl2, Hlf, Erf, Etfb, Exoc4, Exoc5, Fam149b, Fam178b, Fam98b, Farsa, Fbxl9, Fbxo27,
Fmr1, Foxk2, Fpgt, Fsip2, Fut7, Garin5a, Gata6, Gatad2a, Gcnt2, Gdf9, Gfral, Gins3, Glcci1, Glt1d1, Glyctk, Gml, Golph3, Gpam, Gpr18, Gpr180, Greb1l, Grik4, Gtpbp6, Hdac4, Hdhd3,
Hif1an, Hmgcl, Hsd11b2, Ifngr2, Ift46, Igfbp6, Ing3, Ints5, Intu, Iqub, Irf4, Jund, Kank2, Kcnmb1, Kcnu1, KIAA0196, Klkb1, Kpna4, Kyat3, Lamtor3, Larp4, Lpar3, Lrrc57, Lsr, Manbal,
Mapk13, Mapkapk3, Mbd4, Mbnl3, Mccc1, Mchr1, Mex3d, Minpp1, Mipol1, Mlf1, Mlx, Mrpl11, Mtpap, Myb, Mybphl, Myo1e, Mysm1, Naa15, Nadk, Napg, Ncf4, Nfam1, Nlrp2, Nobox, Nom1,
Nop53, Nr1d1, Nrcam, Nrn1l, Ntf3, Nudt16l1, Nufip1, Nufip2, Ocel1, Olr1, Orc6, Osm, Oxa1l, P2rx4, P3h1, Pacsin3, Padi1, Paqr9, Pcbd2, Pcdhac1, Pcdhac2, Pcdhgb1, Pcgf3, Pcgf5, Pcyt1a,
Pdcd6, Peli2, Pex26, Pfkfb2, Phf21a, Phf7, Pigo, Pih1d1, Plek, Pno1, Polh, Rpa2, Polr1c, Polr3a, Pou2f1, Pou2f3, Ppargc1b, Ppfibp2, Ppp1r14d, Ppp1r3d, Ppp4r3b, Pram1, Prdm15, Prelp, Prickle3,
Prss38, Psmg2, Ptk7, Pxmp4, Qtrt1, Rabgap1, Rabl3, Ramac, Rasgef1c, Rem1, Rgs1, Rgs18, Rhbdf2, Rhpn1, Rigi, Rnf166, Rnf20, Sag, Rps6ka3, Sack1h, Saxo1, Saxo2, Scarf2, Selenoi, Sema4c,
Septin5, Setd4, Sfrp1, Sgpl1, Sh3pxd2a, Shisal2b, Shpk, Skic2, Slc10a3, Slc22a2, Slc25a46, Slc38a12, Slc38a7, Slc6a8, Slc7a6os, Snx17, Acat2, Spaca3, Spry1, Ssu72, Stab2, Stag1, Stard13, Stx19, Stx6,
Sucnr1, Suds3, Sun2, Supt7l, Szt2, Taf1d, Tbc1d23, Tcf23, Tgif1, Thap1, Timd4, Tmco4, Tmem117, Tmem238, Tomm22, Treml1, Trim10, Trim28, Trmt61a, Tspyl5, Ttbk1, Tubd1, Ube2d1, Ube3b, Ubxn11,
Ulk1, Utp25, Utp3, Vax2, Vps13a, Vrtn, Wdfy2, Wfikkn1, Wnt7a, Xtbd1, Yeats4, Yipf2, Zc3h8, Zc3hav1l, Zdhhc13, Zfand5, Zfp354b, Zfp367, Zfp583, Zfp672, Zkscan6, ZNF175, ZNF274, ZNF780B, Zscan30

Set: intermediate stratum of PPaA
